Set: Ventromedial hypothalamic nucleus, anterior part
Species: Mus musculus (genes given as human orthologs)
Database: Harmonizome dataset Allen Brain Atlas Adult Mouse Brain Tissue Gene Expression Profiles
Set type: tissue
Association: gene-tissue associations by differential expression of gene across tissues
Measurement: gene expression by in situ hybridization

High expression (1062):
POLDIP3, KISS1R, C9orf152, DDX19B, TEAD2, DISP3, VKORC1L1, UGT2B10, CACNA2D1, PRPSAP1, PKD1L1, SLC29A3, ADAMTS1, MYD88, NOTUM, TCEA3, SLAMF1, RCCD1, PLAUR, TMEM35A, C14orf119, ZNF346, HSD3B7, AMIGO2, GPR149,
NR5A1, TMEM266, TFCP2, TARS1, FBXO10, ATOH1, ESYT3, RAD51, CXCL10, SEC61A2, ASCL2, BCL2L14, N4BP2L1, RPL3L, PUSL1, TMEM190, TRIP4, GNAI2, CDH4, LRR1, REV3L, MBOAT7, CPLANE1, LTF, SPINT1,
LCN2, CD8B, NXPE2, BLCAP, CRABP1, P3H3, GTPBP10, TSLIG3B, DAAM1, VPS13C, CATSPER3, PLXNA3, AHCY, CNN2, TMT1A, CFAP77, KANSL1, PRRC2B, SZRD1, RRS1, SSH3, CDK5, FNDC9, OVGP1, AKR1B10,
TMEM9, NUP88, CDHR2, CCN4, ASAH1, PPP1R26, ITGB1BP1, IL27RA, TOMM20, S100PBP, FEZF1, ITGA10, CSTF2, CD300LD, KMT5B, PRPF3, SAMSN1, STAG3, RPS6KA4, POPDC1, GALNT16, TUBAL3, NOL3, SUFU, SEMA4F,
DOK2, MMRN1, TMT1B, RRP12, SND1, SMIM3, SMTNL2, MTNAP1, RRP15, GASK1A, CPSF2, SDSL, SPINK5, KARS1, GRHL2, RPL10, RIPPLY3, NGB, DYNC2H1, DDX55, GLOD5, BTG3, RREB1, GPAT3, ITK,
ODAD4, PLEKHA3, PAF1, AGA, ADCYAP1, FGFRL1, GTF3C2, RPL31, SLC22A17, NSUN2, LONRF3, METTL22, STARD3NL, AATF, SPTSSB, ULK3, SGPP1, B4GALT4, DIO2, CAMSAP1, TRIL, MRPS24, GTF2H2, RD3, EIF4E3,
ETS2, VANGL2, CFAP45, UTF1, SEMA5A, VSIR, IFNLR1, GLO1, STEAP3, MRPL32, MUC15, ELF1, USP27X, VSIG10L, SPMAP2, ZNF267, BBS10, RABL2A, SERPINA7, RAB22A, MTX2, ZSCAN20, DISC1, HAND1, CBX5,
LGALS8, QPCTL, NEIL2, HYCC1, CASP4, AGBL2, VPS52, GALNS, ID4, RIOK3, N4BP1, RPF2, HNF4A, RDH12, SCG5, CPNE3, SLC67A1, CUL4A, NEUROG1, ALPG, TMPRSS11E, TMPRSS11A, TRAPPC12, NLRC4, RGS11,
FAM227A, CREM, CXCL2, MMGT1, MYO15A, EIF3H, OPHN1, BRMS1L, FOXB1, CEP20, MEIG1, MRPS31, HPDL, HSD17B13, CYP21A2, MESD, RPL5, MOV10, USP11, SRSF9, FAM53C, TMEM179, SENP7, RNASE2, ARMC10,
AHCTF1, UTP11, KCNK2, COG2, JAK2, BAG2, SPCS2, PNCK, KLHL36, MS4A8, MEMO1, FCRLA, RBPMS, CNBD2, ALOX15, CSN2, KPRP, FKBP6, FAM217A, NRAP, HDAC6, LYPD4, TSLP, ILDR1, TBC1D32,
SLC13A5, LAMA4, KMT5C, TIAL1, ANKRD34A, EMC3, RBFOX1, TMEM37, SPINT2, CTH, ZSWIM1, NTAN1, MAGED1, P2RY14, IL1RAPL1, TNPO1, RFXANK, TRAPPC5, GOLGA5, QRFP, DHCR7, TCL1A, REXO2, IFT27, ZCCHC18,
PLSCR3, CLNK, EPS8L1, RPL11, GRB7, SDCCAG8, GOLM2, OAF, SETDB2, PER2, CAV3, TMEM82, RS1, PICK1, EID2B, SPATA24, KAZN, HNRNPD, TMEM248, MOB3A, TNFRSF8, HOXA4, FSCN2, RETN, AGL,
PRKD3, ZBTB7C, RETREG2, KHDRBS2, TRA2B, WNT8A, SGIP1, ADGRG1, DICER1, FBXO6, MRPS23, BTK, PSMA8, COQ8B, GCA, DDX39A, BRWD1, TRAIP, SUB1, CUL7, POMC, PAK3, CNOT10, GALR2, C1orf56,
SLC6A19, WFDC8, KRTCAP2, TFAP2B, BYSL, EMC6, SMC5, RABIF, GTF2H1, HBS1L, SOX6, COMMD4, NTPCR, ITIH3, CCDC187, RABL3, PIERCE2, JMJD8, JAM3, NAB2, SLC22A13, AKAP8, RPL21, KRT8, ORMDL3,
HAP1, SLC16A10, BTLA, TP53RK, HSPA13, TTLL12, GSTZ1, NPTX2, CCNJ, TUT1, SULT1C3, ANAPC5, GNPAT, CDHR5, ALKBH8, ETAA1, IGSF1, AR, ASB6, SBSN, RNF25, HP1BP3, CMTR1, RAB11FIP3, SIRT4,
RBBP8, CRHR2, RRH, METTL8, GAMT, HSPA1L, MMP11, BANK1, POLR1D, SLC38A10, KEAP1, IGFBPL1, SLC12A9, SWSAP1, E2F2, PRDM6, AGGF1, MED8, COL22A1, GNB2, GMPS, DERA, ITGB6, DMTF1, DOP1A,
PRKCSH, TBC1D10C, CLBA1, SSR1, SOX11, IL4R, GNL3, SERPINA3, CSTA, RP2, ZBTB5, TMC4, MMP7, SCAP, ANKMY2, CHRM5, ADCY6, WNT5A, ZMYM4, BRINP3, DARS2, TRO, KATNA1, BCL2L10, RPN1,
VPS28, DPH7, CUTC, CLPTM1, SKAP1, ERP44, TEX9, PRPSAP2, TAF9B, SOD3, ARVCF, F8, AK2, TXNDC5, NR0B1, NDN, SYNGR3, CRTC3, TMEFF1, PXYLP1, SELL, ESR1, CTSS, ARG1, TMX4,
ACIN1, SUPT6H, ADAM28, NAPRT, WASHC4, MRGPRX3, DDX39B, NUP58, EIF4A3, ACTG1, TRAF3IP2, GPR17, C20orf96, DDOST, TMEM186, ANXA13, BSCL2, HTR3B, ZCCHC9, GPC4, CD86, UFM1, CTTNBP2NL, WSB1, PHKB,
MUC6, GPR142, EMILIN2, RPS6KA6, TMEM128, ASB7, MARCHF7, IPO9, NLRP5, TOP1MT, AMHR2, DEPTOR, IL4, GPS1, RRAD, GET1, VPREB3, ANKFN1, FFAR2, LMAN1L, GDF9, CD44, SYT5, MEIOC, RPS6KA2,
AGRP, ASB4, ADGRE5, LRIG1, SMTN, ANKS6, TANGO2, FCER1G, TREM2, ASL, SERGEF, EXOSC7, ALDH16A1, DYNC1LI1, DGKG, EHF, CLDN7, ARMCX3, HM13, VEZF1, ATXN7L3B, FGFR4, RNF135, VPS33A, PIGX,
GALNT1, MAD2L1, CCNT2, CDCA7, DTX2, AADAT, TMEM204, SSC5D, INTS3, AMPD3, G6PC1, EDNRA, RNF138, GPLD1, GNB3, ZHX1, PRSS50, MACIR, GALNT2, ZMYM5, GPR50, VTI1B, DCXR, LRATD2, IL7,
MCM3AP, IL17RE, P2RY6, SLC8A3, CAAP1, KMO, ATG16L2, BIRC3, SMAD5, KCNA5, MC4R, FAM50A, MCFD2, CHIA, PLIN5, MST1, PNMA5, CLEC11A, ATP13A4, SPTLC3, LOC728392, RALA, HYAL3, SECTM1, NAA35,
RTL5, PTPRN, DPH6, CLCA2, POLE3, GUCD1, MANSC1, HOXD10, GDPD2, LY6H, GBP5, STXBP2, ANO9, FLNB, CCDC8, SELPLG, CTDSPL2, SPEF2, HSPB7, LYRM2, CYP2F1, BLOC1S1, GJD4, MFAP2, ANAPC4,
FCGBP, MOGAT1, CNFN, OPN4, SLC5A11, CMTM2, VIP, TMEM80, CAPN13, CEP120, CASP3, MOGAT2, PABPN1, LGR4, SCAMP3, IDH2, SPINK8, TNRC6B, FTCD, CMTM4, PRC1, GIGYF2, PCSK1N, EEF1A1, NDRG2,
STARD7, TEX22, MIA2, NMUR2, HSPH1, SET, GTF2I, TSHR, CHSY1, ONECUT1, ATG4A, RNF139, ENO4, BCL2L12, CCDC15, CCL24, ORMDL1, SDHA, DMAC2L, MTHFR, GK2, NLRC3, PSME3, ACP6, RAB39B,
TMEM183A, ALOX12, CALR3, ATF1, REC8, IRF1, ASB15, TFAP2A, OR13A1, DCLRE1B, POLI, DRC4, OMD, ZAN, ECEL1, MASP2, XPNPEP2, GTF2H4, XIRP1, AICDA, TMEM106C, DMBX1, ERP29, SFRP5, PRKAR2B,
LSM14A, EIF2S1, GABRP, RMI1, SOX9, CMTM7, BORCS7, OR5J2, EGFL7, ANKRD10, CFD, RPS24, FBXL20, GPR33, KISS1, LANCL1, GMNN, AKR7A2, GALNT15, ACTL6A, LRRC42, SLC37A1, NOTCH4, NXF1, KCNQ1,
TMBIM6, POLD4, KCNK16, ACP2, WDR54, TRABD, SLTM, ERCC8, BHLHA15, RPP21, PHTF1, SPAG7, PAK2, MSLN, TM2D3, TSPAN10, STAB1, ANKS4B, ALPK3, EMC8, REG1A, ZG16, ZFR, NTF4, NPDC1,
CAVIN2, ZFP64, ABR, CNGB3, KCNE4, ZNF383, DONSON, BICC1, APOA1, TMEM67, CPSF4, CHRNB1, KIFC2, UMOD, CDC27, CHST4, ZNRF4, PRMT1, DDX5, CHD1L, AHR, ENOX1, MYOCD, DPEP2, CHAC2,
DOC2A, UBD, DNER, ARL5B, FAM178B, PPM1M, WDR72, PSMB4, MYBBP1A, PPP1R14C, EZH1, NOTO, MAGEL2, ING5, RNF121, APBA3, FIG4, THAP4, MYOZ1, HERC1, ERG, YIPF5, SKIDA1, ATG10, RP1L1,
HOOK3, MKI67, DES, IFT70A, FAM110C, PUS10, ZDHHC2, PEA15, CDX2, ARHGAP1, SDC4, CPSF7, RAB27A, FOXL1, GSTP1, FBXL7, CISH, CLPSL2, TERF1, FAM193A, FASTKD4, ANKK1, RAD51B, RNF180, FOXD4,
RAI14, MPL, C16orf54, SDF4, RPGR, UNC119, GAL, TOP3A, TOMM6, FBXL6, MTMR10, FLYWCH1, CFAP418, COLEC11, PYROXD2, MPZL2, C1GALT1C1, CYTIP, TEX36, IFNAR1, MGAM, ISLR, CCDC78, SETD4, IL10RB,
C7orf25, TMEM40, SFI1, ADGRL2, ARHGDIA, TMEM9B, CCDC77, TAF12, SLC6A18, AURKA, NCAM2, DPP6, LRRC45, ZC3H12A, CLK1, RNF186, TP53, GRTP1, MYPN, MRGPRE, BARX2, DYTN, PPWD1, KLHL15, RRP7A,
CYP26A1, NEURL2, NIPAL4, FAM216A, GARNL3, DDAH2, LCA5, WRNIP1, GPR85, AKAP13, USP4, CPA4, MED7, PSAP, TRPC7, WT1, RMDN2, BMP15, TBC1D12, IL36A, BMP10, SLC43A1, WDR46, FGF19, ITIH1,
SFXN2, CMTM8, PHRF1, LEP, RPP30, LRRC10, WDHD1, FOSL2, DCDC2, FAIM, XCL1, SCNN1B, EXOC3L2, PAK1IP1, HK3, SCARB1, CYBB, PGR, CHST1, CDKN2C, FBXO21, ZNF488, LILRB3, SGCE, TIMCC,
SASS6, MTERF4, FAM174C, C21orf91, ALDH4A1, SLC6A6, SNTG1, SH2D1A, TMEM175, CBLIF, BIRC6, MRGPRX2, MOSMO, HTATIP2, MAP3K19, P4HA2, ZNF598, SHISAL2B, EIF3M, IL33, PPP1R9A, ILKAP, TRAPPC14, TRDN, RAB4B,
RPS15, DUOXA1, PROZ, MGAT1, MAP1S, ME2, TYR, CELSR3, ARRDC1, HSF5, SAV1, NUCB2, TRMT11, ZFP92, PANX3, HOXB8, PJVK, PNLIP, DPPA4, PDIA2, SLC5A3, CDCP2, KCNIP1, TXNIP, TRPA1,
EEF1G, STON2, RPS25, HDGFL2, C11orf68, ERC2, MMP23B, PMCH, PCDHB2, HCRT, MAPK3, CMBL, GALNT17, PLAGL1, CCDC32, CD163, DLL4, RGS1, GFRA1, GLRA3, CNIH2, DERL3, DNAJC11, ATP6V0A2, NUFIP1,
ZNF565, CTPS1, HSCB, KCNE3, UPF1, TAF6, DRAM1, RBBP6, CHTF18, NECTIN3, CRMP1, TRAM1L1, GEMIN4, TSLIG2, ACER3, SCAMP4, FAM13C, ALDH9A1, ABCC9, ARHGAP4, RNF128, FBXL19, CA8, DPF1, ASCC2,
C5AR2, UBE2Q2, RGS3, DOHH, ZNF354A, LRIT2, CD46, MEST, ZSCAN10, CDH2, CCL22, UXT, CROCC, ATR, WFDC9, FAF2, ATIC, CCT6B, C18ORF21, STK4, SLC14A2, ERCC3, PDE6H, LGALS2, BRCA1,
COPZ1, LUC7L2, TAF1D, SRSF10, H2AZ2, TPMT, RERG, C1GALT1, PRR5, PTCRA, MLC1, FUCA2, UBE2K, RTL3, JPH2, YME1L1, ADHFE1, BLK, CACNB2, GPX3, HOXB6, EHMT2, RNASE13, TMPRSS6, OGFOD1,
PITPNM1, MCUR1, MEPCE, FBP2, VPS11, FRAT1, FBXO17, TGIF2, SENP8, MPO, OCSTAMP, IDH1

Low expression (535):
SEC14L3, ACVR1, TCEAL5, PTCD3, PRAM1, C8A, DMRTA1, SF3B4, PARP2, POP7, LTB, CLMP, ARAP3, KCTD18, BAG5, GAPDHS, TFIP11, ATP2C1, OARD1, TNNC1, RHOBTB1, ARHGEF19, RPS19BP1, PRR32, NSMF,
FBXW7, NLN, SLC35C1, SORD, LYPLA2, EAF1, DIXDC1, DPH1, CFAP126, ARSJ, GNB5, NPR1, STEAP1, B4GALNT3, FURIN, BTBD10, PI15, ORC1, CDV3, CALU, PLAU, INPP5D, IFT20, KCNG4, IL4I1,
PLAA, PRRG2, TMEM230, LOC101928220, SCN3A, RAB38, NPEPL1, GPR152, ETFBKMT, ACBD7, FLT4, VGLL3, BMS1, EDEM3, YIF1B, MAP1LC3A, MLLT6, IGF1R, C15orf61, SYT7, HEXA, RB1CC1, FMO3, COL4A6, BLOC1S4,
YIPF1, WLS, EIF5A2, RRAS, RASSF5, PXMP2, SCAMP2, TLK1, MGAT5B, CASZ1, KRT16, OR5I1, CACNG3, RHOA, TRIM47, GSAP, EIF2AK3, MMP10, NABP1, DUSP28, AKAP6, ARPP19, ADRA1D, C16orf90, TMEM139,
WDR62, LATS1, NUMB, MZB1, ZAR1, REEP1, YAE1, TRIM14, JAKMIP2, GPD1, TRNP1, SGMS2, CDCP1, SEMA3E, MRE11, NIF3L1, DUSP23, GLS2, FKBP2, TRADD, PKD1L3, PCCB, CFAP70, RAPGEF2, FN3K,
RECQL, CTR9, SEC23A, CAP2, ALG10, HDAC9, PCYT1A, INSRR, ACR, SF3B5, PLCH1, YBX2, BUD13, CLGN, EIF5B, DCP2, TAX1BP3, KRTAP15-1, KLHDC7A, FGFBP3, FLVCR1, THAP12, SLC26A4, MIEF1, S1PR2,
SLC3A2, POLR1B, MTMR2, OSBP, FMO2, PTPN20, PTPRE, NDUFV1, C1QTNF5, APBB2, TTC39B, CXXC5, TBX20, CEP152, SGF29, SMARCC1, ANKS1A, PLEKHG1, PROS1, COIL, ST3GAL5, TUSC1, CSGALNACT1, SLC36A3, TLN2,
RABEP1, RTF2, TRIOBP, LGI2, PSRC1, NANOS3, ASAP1, DDX46, CCDC174, COQ8A, NAXE, TBC1D31, ABHD17A, HFE, PLEKHO1, ACKR5, GPR157, HAPLN1, GPR155, TMEM151B, TRNAU1AP, HOXC5, MAN1C1, VPS33B, ANAPC11,
MDH1B, YBX3, NDUFAB1, EHBP1, PTTG1, EID2, USF3, EFCAB11, LACTB, RGS7BP, BRPF1, DDX28, KRT76, PMM1, LAMA5, CPEB3, PIK3C2A, DHX38, SCN4B, CENPL, CYP27B1, SUN2, KCND1, PSMD11, IL11RA,
GCNT3, ZZZ3, ATXN3, CCDC85B, FBXW9, CCNI, CBY2, RARB, IL13, UBALD2, TJP1, DEXI, AFAP1, HMGCR, CCDC102A, ARMC6, KCNC3, FNDC4, JMJD6, CDK11A, PPP3CC, POFUT1, GMPR2, RAI1, RAB4A,
PRPF40B, CHRNA5, COPS9, SMOC2, PLEKHA8, ANKRD34C, MICAL2, HNRNPH2, XKR5, WDR89, ZDHHC8, MRPL55, SNAP23, GPRIN3, GARRE1, TMEM17, KPNA2, FITM2, GRINA, ZNF212, ASCC1, SLC30A8, C11orf87, UBE2G1, KCNA6,
CLMB, ACOX2, UNC50, ELOVL2, ETV1, ITGA5, WNK2, OTOP2, THEM6, LDAH, TP53INP2, CCR3, DACT1, MRPL54, MINDY3, MBLAC2, NLRP6, ADCY9, ZBTB38, KHDRBS3, JPH1, GPR150, TMEM216, CCSER2, HOXD1,
SVIP, TTC21A, STK39, ZNF592, GPHB5, PPM1J, GPBAR1, PRDM2, PRKD2, ZFTA, SEC14L4, APOL2, MS4A1, CAPN1, DIRAS2, TNFSF12, FES, TIAM2, ATP6AP2, FIZ1, TRIM54, DIAPH1, YPEL4, H1-0, DDIT4,
ZC3HAV1L, CIAPIN1, LSM14B, THOC2, TTC9, TRIM16, EEPD1, JAK1, TRIM23, ZSCAN30, FMR1, TRAK1, GID4, NAIF1, ORAI2, RGS20, TADA3, CCDC17, PKLR, TTC36, SPATC1, VRTN, UBXN2B, ASXL1, ATF6,
TBC1D22A, COASY, NMUR1, STBD1, LRRTM3, FUT2, ACTR6, C17orf75, PAQR9, OR11A1, PPP2R2D, SPHKAP, OSR1, COX6B2, TLK2, PARD6A, RBM41, COL14A1, KIAA1217, EHD1, AGFG1, BTBD8, CYP1A2, GK, ARHGAP10,
PRSS35, RPS6KA3, SMG8, MUTYH, FRMD5, PCP2, LZTS2, MCCC1, BDKRB2, ABHD6, PPIL4, SSTR3, CARF, TMEM88, PDS5A, VTI1A, ACAT2, LKAAEAR1, PMEL, MICU1, MESP1, ZNF526, ROR1, TCF20, TDRP,
KLHL18, ZNF235, RNF220, AFG2A, KRT32, THOC7, ZBTB10, KIF27, GPATCH2, ENPEP, DUSP7, HOXD3, ZNF648, KCNJ11, PSMD13, RAPGEF5, HSD17B12, GPR34, TOMM40L, BIRC7, TG, NFIC, IMPA1, NDUFAF4, GTPBP3,
KCNA1, SHB, G0S2, EIF2A, UEVLD, NXPE3, GATB, TTC16, SELE, SAP30L, NDP, PRSS36, TMEM263, UNC79, SLC50A1, TMEM177, EPC1, PGCKA1, IQUB, LRRC39, GPR158, LARP7, EIF4E2, TEX46, DAZAP2,
INPP5J, PGS1, NUP155, FAM131B, C1QTNF12, BCL2L15, GANC, SAMM50, DCHS1, ORC2, NPAS4, ROBO4, CCDC43, SLC28A1, TNKS, AQP5, IFNGR2, ATP5MJ, ZKSCAN3, ARHGAP39, RRAGA, RIGI, EIF2S3, OLA1, COQ3,
GPR151, FEM1B, TTC28, DIPK2A, TAS2R14, CHST14, RGP1, ZIC3, BTBD6, ARL4D, PPP1R14B, RGS6, ORAI3, NTN3, CCDC166, TEP1, ESF1, WDR59, COL12A1, EPHA3, CNBP, CACNB4, SALL2, UIMC1, HOXB9,
PYGO2, RNF34, KRT71, BRD2, ENY2, CRKL, CLEC4D, KIF21B, C12orf43, NOBOX, CPA2, PC, AGK, ZFTRAF1, IPPK, CLDN14, MAPK13, BDP1, EML1, DPP7, ATG9A, ATP2A3, MED26, COL5A1, RAB23,
WDR70, MOB1B, SNX17, MRPL16, PTK7, GCDH, IGHMBP2, MCHR1, NPM2, SIRT1
